negative regulation of the force of heart contraction
Sus scrofa, Gene Ontology annotations

Any process that decreases the force of heart muscle contraction.

Identifier: GO:0098736
Parent terms: is a regulation of the force of heart contraction
Aspect: biological process
Evidence codes: IEA electronic annotation

Genes annotated directly (1):
- ATP2B4 (ATPase plasma membrane Ca2+ transporting 4): involved in, IEA
